Myasthenia Gravis
Homo sapiens, Enrichr library GeDiPNet 2023

Set type: genes associated with a disease
Resource: http://gedipnet.bicnirrh.res.in/

Genes (75):
ABCF1, ACAD9, ACADL, AGRN, ALG14, ALG2, ATP6V1G2, BTNL2, C2, CASR, CFB, CHAT, CHRNA1, CHRNE, COL13A1, COLQ, CTLA4, CYP21A2, DOK7, DPAGT1, FAS, GABBR1, GFPT1, GMPPB, GNA11,
GPANK1, GPSM3, HCG17, HCG18, HCG9, HLA-A, HLA-B, HLA-DPB1, HLA-DQA1, HLA-DQA2, HLA-DRB1, KRT14, KRT5, LINC00243, MICB, MSH5, MSH5-SAPCD1, MUC21, MUCL3, MUSK, MYO9A, NFKBIL1, NOTCH4, PLEC, POLR1H,
POMC, POU5F1, PRRC2A, PSORS1C1, PTPN22, RBBP8, RNF39, RYR1, SCN4A, SEMA5A, SFTA2, SLC18A3, SLC25A1, SLC5A7, SNAP25, SYT2, TCF19, TNFRSF11A, TNIP1, TRIM31, TSBP1, TSBP1-AS1, VAMP1, VARS2, WHR1
